dendritic cell proliferation (GO:0044565)
Mus musculus, miEAA, GO Annotations indirect mature

microRNAs (20):
- mmu-miR-1199-5p
- mmu-miR-15a-5p
- mmu-miR-1839-5p
- mmu-miR-1896
- mmu-miR-1928
- mmu-miR-221-3p
- mmu-miR-222-3p
- mmu-miR-298-5p
- mmu-miR-323-3p
- mmu-miR-329-3p
- mmu-miR-362-3p
- mmu-miR-466f-3p
- mmu-miR-466i-3p
- mmu-miR-466m-3p
- mmu-miR-466o-3p
- mmu-miR-467f
- mmu-miR-5123
- mmu-miR-5135
- mmu-miR-665-3p
- mmu-miR-709
